# sitaxsentan

Organism: Homo sapiens
Source: Harmonizome dataset CTD Gene-Chemical Interactions
Set type: chemical
Association: gene-chemical associations by manual literature curation
Measurement: association by literature curation

Genes (7):
ABCB11, CYP2C19, CYP2C8, CYP2C9, CYP3A4, EDNRA, RELA

Link: http://ctdbase.org/detail.go?type=chem&acc=C106276
